Organism: Homo sapiens
Source: DGIdb

Targets (31):
- ARID1A (AT-rich interaction domain 1A): JAX-CKB
- BRAF (B-Raf proto-oncogene, serine/threonine kinase): JAX-CKB
- CDK7 (cyclin dependent kinase 7): DTC
- CLK4 (CDC like kinase 4): DTC
- ERBB2 (erb-b2 receptor tyrosine kinase 2): CIViC
- FGFR1 (fibroblast growth factor receptor 1): JAX-CKB
- FGFR2 (fibroblast growth factor receptor 2): JAX-CKB
- FGFR3 (fibroblast growth factor receptor 3): JAX-CKB
- JAK2 (Janus kinase 2): JAX-CKB
- KRAS (KRas proto-oncogene, GTPase): CIViC
- LRRK2 (leucine rich repeat kinase 2): DTC
- MAPK8 (mitogen-activated protein kinase 8): DTC
- PIK3C2A (phosphatidylinositol-4-phosphate 3-kinase catalytic subunit type 2 alpha): inhibitor; MyCancerGenome
- PIK3C2B (phosphatidylinositol-4-phosphate 3-kinase catalytic subunit type 2 beta): inhibitor; MyCancerGenome
- PIK3C2G (phosphatidylinositol-4-phosphate 3-kinase catalytic subunit type 2 gamma): inhibitor; MyCancerGenome
- PIK3C3 (phosphatidylinositol 3-kinase catalytic subunit type 3): inhibitor; MyCancerGenome
- PIK3CA (phosphatidylinositol-4,5-bisphosphate 3-kinase catalytic subunit alpha): inhibitor; CIViC, ChEMBL, ClearityFoundationClinicalTrial, DTC, GuideToPharmacology, JAX-CKB, MyCancerGenome, TALC
- PIK3CB (phosphatidylinositol-4,5-bisphosphate 3-kinase catalytic subunit beta): inhibitor; ChEMBL, ClearityFoundationClinicalTrial, GuideToPharmacology, MyCancerGenome
- PIK3CD (phosphatidylinositol-4,5-bisphosphate 3-kinase catalytic subunit delta): inhibitor; ChEMBL, ClearityFoundationClinicalTrial, GuideToPharmacology, MyCancerGenome
- PIK3CG (phosphatidylinositol-4,5-bisphosphate 3-kinase catalytic subunit gamma): inhibitor; ChEMBL, ClearityFoundationClinicalTrial, GuideToPharmacology, MyCancerGenome, TTD
- PIK3R1 (phosphoinositide-3-kinase regulatory subunit 1): inhibitor; ChEMBL, MyCancerGenome
- PIK3R2 (phosphoinositide-3-kinase regulatory subunit 2): inhibitor; ChEMBL, MyCancerGenome
- PIK3R3 (phosphoinositide-3-kinase regulatory subunit 3): inhibitor; ChEMBL, MyCancerGenome
- PIK3R4 (phosphoinositide-3-kinase regulatory subunit 4): inhibitor; MyCancerGenome
- PIK3R5 (phosphoinositide-3-kinase regulatory subunit 5): inhibitor; ChEMBL, MyCancerGenome
- PIK3R6 (phosphoinositide-3-kinase regulatory subunit 6): inhibitor; MyCancerGenome
- PTEN (phosphatase and tensin homolog): CIViC, JAX-CKB
- RB1 (RB transcriptional corepressor 1): JAX-CKB
- RIT1 (Ras like without CAAX 1): CIViC
- STK11 (serine/threonine kinase 11): JAX-CKB
- YES1 (YES proto-oncogene 1, Src family tyrosine kinase): DTC

Compound: PICTILISIB
